# Metastatic Prostate Carcinoma

Organism: Homo sapiens
Source: Harmonizome dataset DisGeNET Gene-Disease Associations
Set type: disease
Association: gene-disease associations curated from genetic association studies
Measurement: genetic association by data aggregation from genome-wide association and other genetic association studies

Genes (334):
TP53, IL2, MTRR, DCTN6, BICRA, ASPN, CBLL2, TBX2, HSD3B1, TNFRSF11A, PIK3CD, NDRG1, CMIP, CTCFL, DLL3, PRDM4, SRD5A3, ATM, SYK, PIP5K1A, CCL2, PSCA, TNFRSF11B, PPP2R2C, GTF2H1,
SDC1, MAPK8, MSMB, PRC1, EGFR, TRAF4, ETV4, PIK3CG, HSPB2, LIF, DCAF6, FGF2, ERG, RMDN1, ABCC4, MMP7, MMP9, SHBG, S100A4, RMDN3, HOXB13, CHD8, PRSS3, ICA1, NUP62,
CDKN1B, DTX3L, CTNND1, DRD2, ACP3, TERT, BMP7, SFMBT2, MSR1, CRP, GAS6, KLK3, DLC1, ELAC2, TNF, ECE1, PCBP2, AKR1C3, AHR, TUSC3, WNT5A, KLF4, IFI27, GLYATL1, CXCL12,
PSAP, SQSTM1, CDKN1A, DLK1, NPEPPS, CXCL8, DCTN4, PRKN, TGM4, PAQR7, BACH1, TRPV6, DKK1, MMP1, REG4, COMMD3, BECN1, E2F8, TWIST1, KRAS, CXCL16, HSPB1, LYPD5, CLDN4, DPP4,
CIB1, PALM2AKAP2, PSMD9, TMED7, TFRC, NME1, GSK3B, MAP3K5, CLU, MUC1, CACNA1G, C10orf143, NUCLEOLIN, ADRB2, TICAM2, TGFBR2, PSAT1, DAB2IP, EBI3, IL1B, PAK4, TRAF2, NKX3-1, MSH6, CD163,
MMP2, PROK1, PA2G4, GRPR, BLM, MIP, TRIO, BGLAP, LCK, GDF15, SLC12A9, RUNX2, PYGO2, EEF1A1, FGFR2, FN1, PDLIM5, PARP9, AMACR, PLAG1, BIN1, RNASEL, KRT13, VEGFC, ESR1,
ARHGAP9, TNPO1, SMUG1, IL11, ATG5, ANXA2, DIO3, EPCAM, SOST, AR, ADAM9, SSX2, PLAU, BSG, FSD1, FLOT1, BRCA1, TOP2A, ZNRD2, CDK12, FSD1L, SUZ12, CITED2, MYC, PITX2,
RNASEH2B, SYBU, NME1-NME2, PEBP1, CYP19A1, GNMT, SERPINF1, MCM7, NOTCH1, EDN1, UBE2I, RMC1, PMS2, BRCA2, VEGFA, MAP2K5, UBIAD1, CASP3, BCAR1, HSPG2, TGFB1, TNFRSF9, TRAP1, SEMA3A, ICAM1,
WNT3A, LPXN, CXCR4, CD63, NSD2, LIMK1, KAT8, CAMK2N1, AURKB, MYO1E, CTCF, STEAP1, KHDRBS1, PPP2R1A, MTA1, FLT3LG, HPN, CDK5, HMGB1, RDH11, VAC14, ASAH1, F3, CD44, SPARC,
SMARCE1, SNAI2, HSPA5, CTNNB1, CSE1L, DIAPH3, CYP1B1, KLF6, STAT6, EDNRA, IGF1, IRF1, SIRT3, MYO1C, CAVIN1, MMP14, GLRA3, SRD5A1, FOSB, EZH2, IL18R1, TRPM8, KLK4, PAEP, PNPLA2,
HDAC6, NR3C1, ALB, CYP17A1, PTGS2, TMPRSS2, PKN1, HIF1A, HSPB3, CDKN2A, HAVCR2, ESR2, AGR2, RELB, DPEP1, JAK1, ERCC1, TMED7-TICAM2, SLC45A2, OLR1, CXCR6, PARP1, CDK2, YBX1, MUL1,
FOLH1, HSP90AA1, SSX2B, PTPA, PROS1, FMOD, CCR5, GLIPR1, THOP1, PIK3CB, SRD5A2, CRYBG1, PPP1CA, PIK3CA, ADAM15, BMP6, TTR, SPDEF, GATA2, IL6, SMC1A, AKT1, SLC28A3, KDM6B, FLVCR1,
PTEN, ERBB2, PHB1, CLDN3, SAGE1, STMN1, HYAL1, HNF1B, CD82, PMEPA1, CAP1, RMDN2, ULK1, CTBP1, PFKFB4, LRPPRC, CAV1, SPARCL1, NME2, IL6R, HGF, BMI1, SENP1, PARP14, VIM,
MET, RAP1GDS1, CD274, PALB2, EGF, GNRH1, SATB1, SPINK1, COL11A2

Link: https://www.disgenet.org/browser/0/1/0/C0936223
